# Creation of C4 and C2 activators

Organism: Homo sapiens
Source: Harmonizome dataset Reactome Pathways 2024
Set type: pathway
Association: protein-pathway associations from curated pathways
Measurement: association by literature curation

Genes (18):
C1QA, C1QB, C1QC, C1R, C1S, COLEC10, COLEC11, CRP, FCN1, FCN2, FCN3, IGH, IGL, IGLL5, LOC102723407, MASP1, MASP2, MBL2

Link: https://reactome.org/PathwayBrowser/#/R-HSA-166786
